rna polymerase complex
Homo sapiens, Harmonizome dataset COMPARTMENTS Text-mining Protein Localization Evidence Scores

Any complex that possesses RNA polymerase activity; generally comprises a catalytic subunit and one or more additional subunits. (Gene Ontology, GO_0030880)

Set type: cellular component
Association: protein-cellular component associations from automated text-mining of biomedical literature
Measurement: association by text-mining

Genes (336):
RTF1, CTR9, CDC73, CNDP2, LEO1, LDHB, PGM1, PEPD, PGM2, ACP1, LAP3, SUPT5H, PGM3, H2BC18, H2BC9, H2BC5, H2BC26, H2BC4, H2BC7, H2BC1, PMS2P5, DICER1, VPS11, ENPEP, INTS6,
GLO1, CDK8, SETD1A, H3-7, H3-3B, H3-3A, IDH1, LDHA, RBP7, PGD, RPAP2, MPI, INTS7, CREBBP, INTS12, CFAP20, INTS1, CCNC, HIPK4, INTS4, MED12, GTF2B, AK1, SUPT6H, SETD2,
CITED4, POLR2G, SUPT7L, NKX2-8, MIR192, TRPV1, BAZ1A, CHD1, INTS11, SORD, OR1E1, INTS3, INTS5, NUPR1, SHMT2, INIP, SOHLH1, ITPA, SUPT4H1, PBRM1, FUCA1, ABHD16A, SLC39A3, MYBL1, AK2,
ENO1, PTBP2, IDH2, CTSW, AK3, PTER, POLI, TAF1B, GRN, IL19, OR4Q3, TRIP4, TAF1A, SESTD1, GPT2, PEBP1, CDK19, ESD, GRIA1, NCOA1, PRTG, MED13, GRIA4, INTS9, PIEZO1,
RDM1, RRP12, TRPA1, TPH1, MED17, SLC6A16, SLC6A9, RANBP10, NLRP4, WNK3, GPT, SLC6A13, TAF4, OR5AC2, MED16, SLC39A1, PXK, STK16, PNP, SLC6A12, GRIA3, LHX9, PLEKHF1, FOXE3, SSU72,
SLC6A14, POLR1D, GSR, TWF2, SLC6A18, ADH1A, OSBP2, ADK, HELZ, INPP5J, TRPV2, SLC6A20, SLC6A17, TRRAP, ELL, SLC6A15, CMPK1, OR1J2, RGS9BP, GSTK1, OSBPL8, HERC5, SLC6A11, GPBAR1, GJB5,
JAG2, SLC6A5, CCAR2, CPSF3, OSBPL3, DAZAP2, SLC6A8, POLR2A, GIT1, IKZF3, CPSF1, PRTN3, MED15, CARM1, MESP1, ELF5, PCP2, GLA, HIPK1, SKIC8, NPW, HEXA, CDK9, SMYD3, F13B,
NABP2, GBA2, SPIB, POLR2I, VIP, HSP90AA1, CPSF2, NSMF, HCN3, PHF6, CKB, INS, TBP, PIGC, SART1, IPO5, MDH1, G6PC2, GPI, RANBP9, ARHGEF28, AFF1, MIR21, ADORA2B, RDH11,
RNF20, STAM2, G6PC3, SOD2, PYCR1, CAPRIN1, ATF5, AFM, TRAPPC10, HIPK3, TUBG1, TP53, KAT2B, HAGH, RGS7BP, PAX9, AFF4, CLDN2, CSN1S1, TPSG1, SFTPA2, SMAD5, TADA3, ZFP36, CLCNKB,
AKT1, SLC6A3, LHX2, G6PD, PKM, DDX19B, TRPV4, RBBP9, CBFA2T3, HCRTR1, KCNQ4, ANKK1, DACH1, MAF1, RIGI, PRKCA, SLC6A19, GUK1, SHMT1, ACO2, APPL1, GART, PIWIL1, RNASEH2A, ME1,
ACO1, ADA, FOXO1, SHD, CYTH2, GAS1, CRH, NPY, PEG3, HBD, GPD2, MIER1, LALBA, TERT, A2M, TPI1, TGM1, GANC, SCN2A, C5AR1, NT5C, GAPDH, BDH1, ENO2, ABHD14A,
PGK1, RAP1B, GRM7, BDKRB2, NDUFAB1, HBB, TALDO1, CFB, CLPS, GPANK1, FGF19, ABO, LDLR, FH, PAH, CTSE, NANOG, STAB2, TK1, CDX1, NFAT5, PAPPA, SLC6A6, EOMES, B2M,
TRPM3, GNB5, CRK, WNK4, BIK, ALB, TRPM8, STAM, CDK11A, XPO5, CCNH, DRD2, LSM4, ERG, PIF1, MLLT1, PPP1R1B, SMAD9, LMX1B, FOS, CCR2, CDK4, DDX21, HTRA1, MDH2,
CA2, ALDH2, GC, MMP11, AHSG, ACP2, CLPP, DSPP, GRIA2, SLC17A5, HPX
